# (-)-E-beta-caryophyllene synthase activity

Organism: Arabidopsis thaliana
Source: Gene Ontology annotations
Aspect: molecular function
Evidence codes: EXP inferred from experiment; IDA direct assay; IEA electronic annotation

Catalysis of the reaction: 2-trans,6-trans-farnesyl diphosphate = (-)-E-beta-caryophyllene + diphosphate.

Genes annotated directly (1):
- TPS21 (terpene synthase 21): enables, IDA PMID:12566586; EXP PMID:15918888; IEA

Identifier: GO:0080016
Parent terms: is a cyclase activity; is a sesquiterpene synthase activity
